hereditary neuropathy with liability to pressure palsies
Xenopus laevis, Alliance of Genome Resources disease annotations

A neuropathy characterized by autosomal dominant inheritance of peroneal muscle weakness, peripheral neuropathy, hyporeflexia, tomacula, segmental demyelination/remyelination, decreased motor nerve conduction that has material basis in deletion or point mutation of the PMP22 gene on chromosome 17p12.

Identifier: DOID:0060843
Synonyms: compression neuropathy; current pressure-sensitive neuropathy; familial pressure sensitive neuropathy; familial recurrent polyneuropathy; hereditary liability to pressure palsies; hereditary neuropathy with liability to pressure palsy
Parent terms: is a autosomal dominant disease; is a arthrogryposis multiplex congenita; is a motor peripheral neuropathy
Evidence codes: IEA electronic annotation

Associated genes (2):
- pmp22.L (peripheral myelin protein 22 L homeolog): implicated via orthology, IEA based on PMP22 (Hsa)
- pmp22.S (peripheral myelin protein 22 S homeolog): implicated via orthology, IEA based on PMP22 (Hsa)
